ZHX1 (zinc fingers and homeoboxes 1)
Homo sapiens, ChEA3 tissue library, skin

Content: genes co-expressed with the factor in samples of this tissue

Co-expressed genes (300):
APPL1, UBR3, RAB27B, LNPEP, HIPK3, OXR1, PIK3C2G, ARHGEF12, OSBPL8, ARL5A, CRYBG3, ATP11B, DSG1, MFAP3L, ATP7A, ZC3H12C, ARHGAP5, SMAD5, SP3, GNB4, MAP3K2, SOS2, RALGAPA1, OGFRL1, CNOT6L,
DSC3, MEGF9, GAB1, ATG2B, FLG2, IDE, RELCH, MBNL3, FBXL3, ZDHHC20, MED13, DMXL1, MORC3, SCEL, MBNL1, DSC1, LPAR6, MAP3K1, DOP1A, ZNF658, DENND4C, RAPGEF5, AKAP11, FAABTP, DSP,
HECTD1, EPS15, AHR, ACOX1, PIK3R1, GNG12, LRRK2, SPAG9, ATL3, BRAF, LIPN, SLK, RAPGEF4, MFN1, SESN3, BCL2, ENDOD1, ACAP2, SH3GLB1, FLG, TTC39B, ARAP2, SACK1B, PURB, BACH1,
CLASP2, APLF, AHNAK, ZNF704, KIDINS220, SNRK, CCDC50, UBE3A, PCGF5, ERBIN, FCER1A, PTGER3, ABCA5, MYO9A, VAV3, HPGD, CEP350, CMPK1, SELENOP, PALMD, TMEM65, SPARCL1, DNAJB14, SPOPL, TRAPPC8,
WDFY3, CYP39A1, TET2, HSPA4L, VPS54, DICER1, STAM2, POF1B, FCHO2, CCDC186, ZNRF2, RORA, USP16, RANBP2, PPM1A, NR3C1, NIPAL1, CAST, MTURN, ABCA8, USP47, HOOK3, FRMD4B, PPP4R3B, PPP4R2,
TRIP11, CLIP1, XRN1, NCOA1, ITPR2, EXPH5, BLTP1, SLC16A10, SLC25A46, ARFGEF2, USP12, ALG10B, STXBP5, SECISBP2L, LMBRD2, SYNE2, CPEB4, MXI1, BAZ2B, TMEM123, PNRC1, MYCBP2, FRYL, LRRC58, ZNF770,
ELK4, ANK2, SETD7, RPL31, ANKRD12, TBC1D12, BRWD1, CNTN1, ALDH3A2, RNF180, STRN, PBRM1, ABCD3, CD200R1, SLC35F5, WDR47, BMI1, CCSER1, DIP2B, ZNF644, MAN1A2, DENND6A, ATE1, AC004022.8, PLXDC2,
CUL5, KAT6A, GRHL1, KIF5B, CENPC, CREBL2, KAT2B, GCFC2, FBXO28, PANK3, FRG2HP, KRR1, DDX6, C1orf21, GPD1L, PNPLA8, SGK3, ZNF148, AKAP9, MCC, LPP, SHOC2, KIF13B, STAG1, WAPL,
NFIA, RELL1, AFTPH, SNX13, UBL3, CPA3, ZNF654, ZNF436, MUC15, TMT1A, ZBTB10, ATP13A4, MED23, NCOA4, GAN, ZKSCAN1, MFSD1, RO60, CDK17, CFAP97, MFSD6, ZMYND11, UTRN, SENP6, ECM2,
NIPBL, PRKAR1A, CD207, DEPTOR, PPP2R3A, PPM1L, SPTSSB, CCSER2, ZNF91, BAZ1A, EXOC6B, SPINK5, FOXN2, RAPH1, SETX, PLD1, IPMK, DPY19L4, RBL2, LTN1, WWP1, SLF2, FBXW7, ACP3, SENP7,
PTPN13, DOCK9, SLC16A7, LIFR, JAK2, DST, AQP1, NR3C2, NBN, ZBTB33, GOLGA4, CACNB4, TAOK1, ITGA9, RETREG1, AC069063.1, TPRG1, GABPA, TIAM1, TRIM33, PIGN, SMCHD1, NAB1, RMND5A, ATL2,
ZC3H11A, ZYG11B, MKLN1, AKAP19, PAFAH1B1, RB1CC1, PCDH7, NCOA2, SNX14, ABCA12, ZNF24, PDZD8, RB1, RPL7, CHL1, ADGRB3, ST3GAL6, CALCRL, SGMS1, MTUS1, RDH12, AC022819.1, CMTM6, VPS36, TMPRSS11F
